Central memory CD4+ T cell, Bone marrow, Underlying hematologic malignancy
Homo sapiens, CellMarker 2.0

Papers: T-cell receptor-α repertoire of CD8+ T cells following allogeneic stem cell transplantation using next-generation sequencing. Haematologica 2019 (PMID 30262565)
Tissue: Bone marrow
Condition: Underlying hematologic malignancy

Marker genes (1):
- CCR7 (C-C motif chemokine receptor 7): experiment (PMID 30262565)
